Organism: Homo sapiens
Source: Gene Ontology annotations
Aspect: molecular function
Evidence codes: IBA biological aspect of ancestor

Genes annotated directly (2):
- SLC35D1 (solute carrier family 35 member D1): enables, IBA
- SLC35D2 (solute carrier family 35 member D2): enables, IBA

GO term: UDP-N-acetylgalactosamine transmembrane transporter activity
Enables the transfer of a N-acetylgalactosamine from one side of a membrane to the other. N-acetylgalactosamine is a substance composed of N-acetylgalactosamine, a common structural unit of oligosaccharides, in glycosidic linkage with uridine diphosphate.
Identifier: GO:0005463
Parent terms: is a pyrimidine nucleotide-sugar transmembrane transporter activity
